# exocrine pancreas atrophy

Organism: Mus musculus
Source: Mouse Genome Informatics, Mammalian Phenotype annotations of single-gene genotypes

acquired diminution of the size of the acinar gland portion of the pancreas that secretes digestive enzymes, associated with wasting as from death and reabsorption of cells, diminished cellular proliferation, decreased cellular volume, pressure, ischemia, malnutrition, reduced function or malfunction, or hormonal changes

Genes whose perturbation gives this phenotype (2):
- Pkd1 (polycystin 1, transient receptor potential channel interacting): Pkd1<tm1Jzh>/Pkd1<+> PMID:11689485
- Sirt1 (sirtuin 1): Sirt1<tm1Mcby>/Sirt1<tm1Mcby> PMID:12482959

Identifier: MP:0009164
Synonyms: atrophic exocrine pancreas
Parent terms: is a abnormal exocrine pancreas morphology; is a pancreas atrophy
